Organism: Caenorhabditis elegans
Source: WormBase phenotype annotations
Further genes annotated only to more specific terms: 760

Genes whose perturbation gives this phenotype (2):
- dmd-3 (Doublesex- and mab-3-related transcription factor dmd-3): (allele) WBPaper00031953
- mab-3 (Protein male abnormal 3): (allele) WBPaper00031953

Phenotype: sexually dimorphic physiology variant
Animals exhibit variations in any physical or chemical process required to carry out sex-specific activities or to be able to perceive and respond to sex-specific stimuli compared to control.
Identifier: WBPhenotype:0000889
Parent terms: is a organism physiology phenotype
Child terms with annotated genes: male physiology variant (4); hermaphrodite physiology variant (756)
